GOBP_T_CELL_PROLIFERATION
Homo sapiens, MSigDB 2026.2.Hs, GO biological process

T cell proliferation

Exact source: GO:0042098

Members (159):
AGER, AIF1, ANXA1, ARG1, ARG2, BMI1, BMP4, BTLA, BTN2A2, BTN3A1, CCDC88B, CCL19, CCL5, CCR2, CD1D, CD209, CD24, CD274, CD276, CD28, CD3E, CD4, CD40LG, CD46, CD55,
CD6, CD70, CD81, CDKN2A, CEBPB, CLC, CLECL1, CR1, CRTAM, CTLA4, CTPS1, DLG5, DOCK8, EBI3, ELF4, EPO, FADD, FOXJ1, FOXP3, GJA1, GLMN, GNRH1, GPNMB, HAVCR2, HHLA2,
HLA-A, HLA-DMB, HLA-DPA1, HLA-DPB1, HLA-DRB1, HLA-E, HLA-G, HMGB1, ICAM3, ICOSLG, IGF1, IGF2, IGFBP2, IHH, IL10, IL12A, IL12B, IL12RB1, IL12RB2, IL15, IL18, IL1A, IL1B, IL2, IL21,
IL23A, IL23R, IL27, IL2RA, IL4, IL4I1, IL6, IL6ST, IRF1, JAK2, LAPTM5, LEP, LGALS3, LGALS9, LGALS9B, LGALS9C, LILRB1, LILRB2, LILRB4, LMBR1L, MAPK8IP1, MIR181C, MIR21, MIR30B, MSN,
NCK1, NCK2, NCKAP1L, NR5A2, PDCD1LG2, PIK3CG, PLA2G2A, PLA2G2D, PLA2G2F, PLA2G5, PNP, PPP3CA, PPP3CB, PRKAR1A, PRNP, PTPN11, PTPRC, PYCARD, RAC2, RASAL3, RASGRP1, RC3H1, RIPK3, RIPOR2, SCRIB,
SDC4, SH3RF1, SHH, SLAMF1, SLC11A1, SLC4A2, SLC7A1, SPN, TARM1, TFRC, TGFBR2, TMEM131L, TMIGD2, TNFRSF13C, TNFRSF14, TNFRSF1B, TNFRSF21, TNFRSF4, TNFSF14, TNFSF18, TNFSF4, TNFSF8, TNFSF9, TRAF6, TWSG1,
TYK2, VCAM1, VSIG4, VSIR, VTCN1, XCL1, ZBTB7B, ZP3, ZP4
